Organism: Homo sapiens
Source: Harmonizome dataset GO Biological Process Annotations 2023
Set type: biological process
Association: gene-biological process associations from curated gene annotations
Measurement: association by literature curation

Genes (10):
- FGF23 (fibroblast growth factor 23)
- GJA1 (gap junction protein alpha 1)
- IL11 (interleukin 11)
- IL1B (interleukin 1 beta)
- LIF (LIF interleukin 6 family cytokine)
- NPVF (neuropeptide VF precursor)
- OSM (oncostatin M)
- RAB11FIP1 (RAB11 family interacting protein 1)
- RAB11FIP3 (RAB11 family interacting protein 3)
- RAB11FIP5 (RAB11 family interacting protein 5)

Gene list: negative regulation of hormone secretion
Any process that stops, prevents, or reduces the frequency, rate or extent of the regulated release of a hormone from a cell. (Gene Ontology, GO_0046888)
Link: http://amigo.geneontology.org/amigo/term/GO_0046888
